# transmembrane transporter complex

Organism: Mus musculus
Source: miEAA, miRPathDB GO Cellular component mature

microRNAs (5):
mmu-miR-1954 mmu-miR-323-3p mmu-miR-33-5p mmu-miR-488-3p mmu-miR-669g
